# negative regulation of oxidative stress-induced neuron intrinsic apoptotic signaling pathway

Organism: Homo sapiens
Source: miEAA, miRPathDB GO Biological process mature

microRNAs (3):
hsa-miR-27a-3p, hsa-miR-6755-5p, hsa-miR-6806-5p
